Organism: Rattus norvegicus
Source: Gene Ontology annotations
Aspect: biological process
Evidence codes: IBA biological aspect of ancestor; IEA electronic annotation; ISO sequence orthology; ISS sequence or structural similarity

Genes annotated directly (14):
- Abhd2 (abhydrolase domain containing 2, acylglycerol lipase): involved in, IBA; ISO
- Cabyr (calcium binding tyrosine phosphorylation regulated): involved in, IEA
- Catsperd (catsper channel auxiliary subunit delta): involved in, ISS; IBA; ISO
- Catspert (catsper channel auxiliary subunit tau): acts upstream of or within, ISO | involved in, ISO
- Catsperz (catsper channel auxiliary subunit zeta): involved in, IEA; ISO
- Cftr (CF transmembrane conductance regulator): involved in, ISS; ISO
- Efcab9 (EF-hand calcium binding domain 9): involved in, IBA; IEA; ISO
- Pcsk4 (proprotein convertase subtilisin/kexin type 4): acts upstream of or within, ISO | involved in, ISS; ISO
- Prkaca (protein kinase cAMP-activated catalytic subunit alpha): involved in, ISO
- Ropn1 (rhophilin associated tail protein 1): acts upstream of or within, ISO | involved in, ISS; IBA; IEA
- Ropn1l (rhophilin associated tail protein 1-like): acts upstream of or within, ISO | involved in, IBA; IEA
- Slc26a3 (solute carrier family 26 member 3): involved in, ISS; IEA; ISO
- Slc26a6 (solute carrier family 26 member 6): involved in, ISO
- Zmynd12 (zinc finger, MYND-type containing 12): involved in, ISO

Genes annotated directly: acts upstream of or within, ISO | involved in, IBA (4):
Bsph1, Catsper2, Catsper3, Catsper4

Genes annotated directly: acts upstream of or within, ISO (5):
Dld, Spink1, Septin4, Slc22a14, Pebp1

Genes annotated directly: involved in, IBA (5):
Bsph2, Semg1, Svs3a, Svs3b, Catsperb

Further genes annotated to more specific terms (4):
Ccr6 Defb1 Iqcf1 Rnase9

GO term: sperm capacitation
A process required for sperm to reach fertilization competence. Sperm undergo an incompletely understood series of morphological and molecular maturational processes, termed capacitation, involving, among other processes, protein tyrosine phosphorylation and increased intracellular calcium.
Identifier: GO:0048240
Parent terms: is a developmental process involved in reproduction; is a cellular process involved in reproduction in multicellular organism; is a cell maturation; part of spermatid development
Child terms with annotated genes: positive regulation of flagellated sperm motility involved in capacitation (4)
